Organism: Homo sapiens
Source: Harmonizome dataset Allen Brain Atlas Prenatal Human Brain Tissue Gene Expression Profiles
Set type: tissue
Association: gene-tissue associations by differential expression of gene across tissues
Measurement: gene expression by microarray

High expression (1641):
NLRP14, OTP, CLEC1A, ZNF875, DPM2, TAF7L, GRB10, VMAC, IREB2, ARL14, SLC30A10, PADI2, BRAF, GALNT1, ATAD3B, ZBTB24, CYP27B1, DPPA5, GUCY2D, IQSEC3P3, GAN, PPARG, TRMT61A, TAS2R30, LTBP4,
WASHC2C, MYH13, HSPB6, FOXI3, MCMDC2, PES1, DIP2A, ZAR1, ARL3, ASPRV1, PRR5-ARHGAP8, DFFA, CC2D2B, OR2M1P, OR56A5, THRA, C6, OR8U3, SIGLEC17P, PRPS1L1, LOC148413, FAM194C, CUL7, SLC8A3, EIPR1,
CRTAM, SLC10A4, ZDHHC5, CTCFL, PRKCG, IQSEC1, IL20RB, LEFTY1, ENTPD6, SCTR, C8orf88, FABP6, SUFU, NEURL1B, PRORSD1P, KLHL3, ODF1, FTH1P14, MMACHC, ADCY3, SLC4A9, SUGT1P3, ZNF573, CTAG1B, HCN3,
TPK1, AP1S2, CDAN1, LOC100289361, NUDT9, MYBBP1A, KCNIP3, CHMP1A, ARL6, CFHR5, LOC728485, SLC1A1, HPS1, LRRN3, RNF40, XKR8, DNAJB8, MYO3B, ZNF597, NECTIN1, RAB22A, CELF3, TAF12, D2HGDH, SLC6A10PB,
DDX28, LRRC69, LMTK1, PHKG1, C2orf80, LOC401913, MMP21, TPPP2, SCAMP1-AS1, ZNF446, SAMD14, ZDHHC20, ZIM2, PPP2R3A, RASGRF2, GDPD1, ZKSCAN2, RRN3, PTCHD4, FAM218A, OTUD6B, LSMEM2, MAP3K21, GSTM2, PSMA8,
CD5, FBXO47, FHOD1, PAK6, TMEM74B, SFMBT1, LOC157562, TIMM23, TDG, TXK, TRIM45, TSR1, ST20-AS1, GRIP1, FGF13, MAP7D2, IRAK1, GPR19, TARS2, KBTBD11, JHY, OR51M1, TTC19, ZNF549, TBC1D25,
TPCN2, CIDEC, PRR7, ISL1, LRFN1, RPL4, LOC400099, OPRK1, CDC42EP1, MMAA, ZBTB46, COL22A1, ZNF778, ALG3, ZNF408, IFNGR2, ZFYVE9, KRABD4, SST, GABRA3, METTL2B, TMEM268, PNLDC1, UQCRQ, TBC1D31,
MRAS, FLJ37201, RNF41, HECTD3, COL7A1, RP1L1, SYAP1, HEATR4, ATG2B, TMEM117, ASTN1, TOMM34, TMC1, NPY6RP, ARL17B, AMZ1, DDN, IKZF4, AP2S1, RNFT2, HYOU1, ZNF667, LOC729683, GPC3, FOCAD,
CX3CL1, FLJ16124, LRP5, ZNF506, RPL38, TPT1, OR10Q1, SERTAD4, PDCD1, SPANXA1, ACKR2, TPRXL, SLC25A5-AS1, ITPK1, EDC4, SKIL, ARHGAP1, CSTL1, GPR62, GABRA5, SPANXD, CRISP1, SRMS, ATP2A2, TCAP,
NEURL1, TARBP1, SNRPN, LDHC, IQCC, CHRNA9, SARM1, BEX3, LTV1, ENSA, UAP1, LNX2, ENGASE, LBH, HTR1B, IL21, PSTK, MAMLD1, TMEM250, PIKFYVE, SPANXN2, OSBPL2, PCYOX1L, NOP14-AS1, IL5,
SUN5, FSIP2, BOLA1, RIMKLB, PLEKHA3, RASAL2, HSPB9, KCNJ11, GAPDH, CDIPTOSP, EXOSC6, C19orf53, LETM1, FAM86DP, ADAMTS19, LYRM9, IL10RB-DT, RRP12, CNOT3, CTBP2P5, BSND, TAMM41, GOSR2, MST1L, LOC100131532,
TNFAIP1, KNG1, PPP4R1L, LOC644450, ETFBKMT, OR2AK2, SIX6, PTH, CDK20, ZBED4, HSDL2-AS1, ANK3, AGMO, CUL9, MMP16, THRB, SARDH, TMEM63C, C5orf47, HDC, P4HTM, RUNX2, DRICH1, BLTP2, PEX5,
SPDEF, PLEKHG4, PNMT, DNAJC5G, LOC645769, XYLT1, GOLGA3, GUSB, AFG1L, RELL1, LOC732272, IRF2, FBXO10, CAPZA3, ZNF37A, ZWILCH, PPM1M, ERCC6, OR6C76, S100A7, KRTAP9-3, GLI4, SNX30, CIDECP1, ARFGAP2,
KLHL36, ZNF17, LDAH, TRIM17, ZNF425, PTGES, NPVF, FBXO48, ACTL9, ATP9A, OR2T27, SPATA12, PCDHGC5, OR1A1, MAT1A, SOD2, GVINP1, ENTREP2, ZNF669, SLC29A3, TIMM29, IFITM5, ENTPD4, RBP5, MTMR1,
LINC02873, S100Z, GPHN, TMEM201, PAFAH1B2, ATP6V1D, AHRR, KRTAP23-1, TSPEAR-AS2, DUSP3, TNNC2, AMPD2, CCDC87, CES2, GAFA1, CCDC154, OR8G1, KAT6A, BLZF1, PPP1R37, LOC400553, CYP4Z1, NSMCE3, COX6C, CCDC177,
PCARE, SPOCK3, RDH12, ADAR, OR2D3, DNHD1, CXCR5, KRT12, RASGEF1A, TMEM8B, SSU72, ALG12, KLK4, ADAM21, DAPK3, TMEM174, PRAMEF7, KRTAP12-1, MATCAP1, CDYL2, IQCF3, LOC414300, PROX2, KLHL5, CELF4,
CCDC85A, UQCR10, TNNT3, SAG, SOX15, ASH1L-AS1, CDHR2, SULF2, FAM193B, SERTAD4-AS1, MGC16025, SLC4A1AP, LURAP1, CNTN3, ST3GAL2, RUNDC1, KLK5, TLE6, MAPK13, GSTT2, ZNF770, ACBD6, PHF13, NOCT, ARHGEF37,
ZNF823, KRTAP4-8, C1QTNF12, SIRT6, WDCP, RMDN2, NR1I2, NBPF1, TSLIG3B, PHF24, F8, GZF1, LINC00242, NTN5, KCNA3, PDE6D, KLHL30, MAGI2, LRRIQ4, OR4K1, RANBP10, GJB7, TTLL10, LGALS8-AS1, GAD2,
DTNBP1, LOC90784, PRICKLE4, ARFRP1, TMEM215, GAA, ANKRD26, PDSS1, OXCT2, KIF5B, OR6C65, MAP7, GRM8, LOC100128398, CTPS1, OOEP, PLEKHM3, ATP11C, TTPA, KPNA6, PIGW, AKR1E2, HOXC11, TM9SF4, CRKL,
PCDH8, NKRF, LRG1, LINC00839, DLGAP2, TMOD4, VPS4B, SPATA31C1, TMEM71, STIM1, ARMC8, LOC649294, NDUFB10, PPIP5K1, TSPYL5, TTPAL, RAB10, REPS2, LILRA6, ELAPOR2, NEIL2, ACOX3, DUSP6, LOC100287015, TMPRSS7,
CCDC144NL, LOC400756, PKIG, MCHR2, FRYL, HBQ1, RNF214, NUDT18, BCAR4, TRMT6, SMAP2, KIF25, FGF14, VN1R10P, RAB3D, HAP1, ZFP57, KNOP1, PXT1, ASGR1, SIRPG, SCLY, RNASEK, PRRT4, PP12613,
ETFB, CPA6, ROPN1B, AMIGO3, LMLN, GDE1, MRTFB, QPCTL, MED6, DMXL1, CACNB2, GABRG3, RPL15, C19orf12, PAK1, FNTB, MKRN2, PMCHL2, ZDHHC16, OR5K1, SGTB, FTHL17, PMCH, SLC16A10, PAQR9,
LCOR, PWARSN, SETD3, MC1R, GALNT8, ARMC5, CPOX, ATMIN, VPS33A, LINC00907, LOC338667, SLC12A6, TLE2, PGAM5, KCNA1, DGKD, NEK10, SLC51A, TXLNB, KALRN, BCAS4, NXPE1, FOXB2, PRDM9, DCAF12L1,
ATG16L1, OSCAR, SPRR3, ZNF749, LOC440173, FAM13B, ZNF415, LINC00652, RPL27A, STPG4, CHTF8, DSTYK, GRAMD2A, HOOK3, RAD9A, TTTY7, INTS3, KLF1, CLEC1B, XPNPEP3, AGXT, PAFAH1B1, FGF7P3, PRSS30P, FAR2P1,
NMNAT1, FGFRL1, ZSWIM9, PLCXD1, TATDN3, TTN, GRIN3A, FARP2, LOC554174, SLC25A42, RPP38-DT, VSIG1, EGR4, SLC13A1, BLTP1, C1QTNF2, GET4, NCLN, LOC400590, BRSK1, LINC01011, OR7D4, GPR26, RELB, CCT5,
LRPAP1, NALF1, ABCB11, ITIH6, ZFAND3, SERPINE2, CRMA, USP4, SLC4A5, IPO8, RNF216P1, MUM1, SAYSD1, RUNX1-IT1, R3HCC1, SVOP, BEND5, IGSF22, CTNND1, NT5C2, ETV7, GFOD2, TMEM184C, ARHGAP30, SPMIP2,
USP32, TIGD1, CDKL1, SNHG14, REEP1, PCDHB15, NUTM1, NOL4L, HACD2, TMEM272, FAM182A, HAPLN3, FGF22, OXCT1, FHL3, NPPB, KLB, HMCN1, SYTL5, ZNF527, PRPSAP1, GAL3ST2, FCSK, ZBTB12, FLJ32742,
CRACR2A, AP1G2, QRFPR, YIPF1, CACNA1C, LINC00896, RPS4Y2, PRP4K, PRDM7, SULT1B1, CNTN2, DNASE2B, MTFP1, DEFB104A, OR12D3, SPRN, FER1L6-AS2, SLIRP-OT1, KNCN, TSLP, CAPN14, DMRTC2, NOD2, GYS2, RASSF4,
PCF11, SCG5, RIPPLY1, FGF21, PPHLN1, PDE11A, EMC7, RNF128, DRP2, CYP2E1, IL27RA, IMPG1, DEFA3, CRYGC, EZHIP, NXPE2, GPKOW, MAP2K6, SLC35G4, NRP1, TRIB1, SLA2, ANKRD31, RP9, CPT1C,
EPN1, YPEL4, CMTM1, NXF5, PTGFRN, THBS3, NIPAL3, CAND2, LBP, ZCCHC18, UBC, C15orf61, TEF, PSMG4, NUDT13, CLPB, IFT54, DIS3L2, ARLN, PTCHD1, EPCIP-AS1, ARMCX1, PRPF18, STAR, ANKS1B,
C2CD4D, ZFYVE21, AMTN, ADGRF4, IWS1, NDUFAF8, NUDCD3, ZNF710, ZNF358, ANGPTL6, CARTPT, OR10AD1, DNAH1, LINC02914, FAAP20, PIGG, GNL2, GUCY2F, KCNG2, SAMHD1, NGEF, PPARGC1B, STX3, SCN1A, OIP5-AS1,
NR2F2-AS1, PDE4B, ASRGL1, BRD7, SV2C, ANGPTL5, BROX, PLCXD3, CES3, ATP6V1G2, ALX1, SIRPB1, ARFGEF3, CCDC136, ATP5IF1, UBE2L3, MMP23A, ZNF765, NREP, VTCN1, DBNDD1, GLYATL3, DDIT3, RBBP9, PTPRO,
LRRC7, JPH4, IKZF2, TADA2B, CALM3, JARID2, ZNF512B, PTX4, RFPL1S, SDCBP2, OR1F2P, UBXN11, LOC100130357, NXF2, MCF2L2, TMEM138, OGG1, ARHGEF17, TMEM207, FAM182B, DBF4B, CDK19, ERF, ZNF233, SMKR1,
MAP2K4, KLK11, OR1L4, PCLO, BIN3-IT1, TOMM40L, TRAPPC3L, TPT1-AS1, CLDN14, C2orf42, AMDHD1, ZNF837, ZNRF1, SNAPC5, TINAG, OPA3, SLC32A1, MED15, TMSB4Y, SNHG32, IMP4, NFYC-AS1, DROSHA, LCP1, ZNF528,
WIPI2, WASL, CLDN12, ZMYM4, CENPVL1, PIK3R6, CTBP1, GNG4, NOVA1, TMEM209, RNF31, BDH1, TGOLN2, SNORC, ABCC11, LINC01465, OR5F1, KIAA1614, SMPD5, ZSCAN30, RNF123, LRRC37A17P, ARF3, ARIH2OS, CCNL2,
DNM1P35, ANKRD30B, SERINC1, CFAP184, CABYR, BCL11B, AKAP13, PDHA1, GRK5, VENTXP1, RGS7BP, MS4A2, C12orf76, SCIMP, CXCL2, GEMIN5, PMEL, C5AR1, ZP3, YME1L1, DRD3, ZNF295-AS1, ADAM22, YWHAB, NOP56,
ADAM19, MAOA, FAM110B, ADAMTSL2, DDX43, SYNE1, ATXN1, SEMA3F, LRRC4B, NRG2, RAB11FIP4, INO80, CLECL1, ZNF592, ZC3H4, PTDSS2, HAR1A, CHIT1, ANGPT4, CAMP, FILIP1, TPTE, YY1AP1, TNRC6A, SERPINE3,
KCNJ1, KIAA1191, THOC3, KIF1A, ZNF703, ABCC10, PCP2, TRPA1, STAMBPL1, RNF212, DPP10, ZNF79, IL24, STX12, UBE2A, PRRT2, UBE4B, SCG3, MGC12916, SLC35C1, ST7L, DDX54, CYSRT1, CIART, TRIM32,
ABITRAM, LOC100272217, UBE3D, ZDBF2, ZNF443, IL22RA1, ZC3H12D, TOP6BL, NRBF2, TRIM11, FUZ, BCL2L1, SLC35A1, BSPH1, SMCO3, LOC100288798, TTLL11, GNA14, SNHG17, POLE3, TUB, TFDP1, MBOAT4, TUT1, GNRHR2,
ZNF470, PCM1, STK32A, ADGRB3, PIEZO2, HSDL2, SCML4, RPRD2, ZNF607, MKNK2, GABRA4, KCNAB1, PGLYRP2, KYAT1, GRIA2, BGLAP, APOBEC4, RBAKDN, SCARF2, SERPINI2, HS6ST2, MIER3, PARP6, ALLC, FKBP6,
AJM1, SNTN, ADAM30, ZFAND2B, ELANE, SAXO4, EPM2AIP1, VCP, SIX3, MAOB, LGI1, B3GAT3, DUX4L3, TEX38, LOC729409, PIGC, FLJ45248, FGF5, CSRNP2, SLC35F4, PDE8B, DLX4, PWP2, CEP164, ZNF618,
KRTAP12-4, DPP9, TMEM35A, RBM38, AP3M2, MAPK10, MYL7, STK11IP, ZNF19, DNAJC27, GGT3P, NOP16, TEX261, CUZD1, OR10A2, DOHH, PDZD8, QSOX2, BABAM2, DBNDD2, PAXIP1-DT, CISD3, LOC100130700, CSTF3, FAM187B,
BMAL1, SH3BGRL, CCM2L, CSNK1D, FRAS1, KRTAP4-5, OSBPL9, ZNF469, CAPN15, FBXO41, ZCCHC12, RIC8A, KLK1, CAMK1D, LOC145783, CD24, GRIK1, PLCB2, POTEE, KCNH1, CFAP57, SETD6, SH3BGRL2, CD163L1, UBAP2,
ABI1, DHX57, KIAA0232, LOC100132705, GDF10, SLC25A34, TVP23A, ALKBH8, THAP3, PEX39, ARMCX2, DDC, PLXDC2, COPS9, ZNF628, RHEB, SH2D7, DICER1, CXorf38, POLR3GL, DOC2GP, CA9, GSDME, TSHZ2, LSMEM1,
ZNF563, MDN1, TPSD1, CAGE1, PUM1, CD300LF, PEX11G, ZMYM3, VSIG8, SLC9A2, GFRA2, STIMATE, ZNF587, TMEM40, TERF1, ZFYVE27, ARL2, IL17D, CSF1, NEBL-AS1, PHKG2, MUS81, C6orf89, AHCYL2, VNN1,
ZSCAN5A, PIK3R3, SCARB1, AKAP17A, MAGEB3, OR9Q2, CPT1B, SMARCAD1, NOLC1, ZER1, MRTO4, AKAP8L, ARRDC2, RD3, IL18, GRM2, PITX1, SMURF1, RFPL3S, PARD3, SLX4, SDHAF4, HK3, MAST3, ABHD17C,
KRTAP19-5, UBQLN2, ANXA9, FZD6, HSFY1, C11orf58, FOXK2, POFUT4, ARPC5L, MBD1, SYCE3, BCO2, C6orf132, CNTNAP5, RBM12, TMEM116, DEPP1, THY1, SOHLH2, NFATC1, KLF14, RANGRF, PCDHA3, MMP11, GALNS,
TADA3, CCDC78, PBLD, CAMKK2, DISP3, LOC155060, LOC100129831, ZRANB3, NAF1, DDIT4L, LINC00315, TBC1D22A, KLF3-AS1, C5orf22, PRMT8, MAP10, VAV1, NEGR1, IRX6, PISD, LOC644762, PDE6H, SPEG, DGKQ, OR10K2,
JPT1, SKIDA1, HENMT1, COXFA4L3, ACSF3, VWA3A, DDX50, APBA1, OR8I2, BDNF-AS, MYOM2, ODAD1, CBY2, URB1, CASTOR1, SERPINB10, MYL6B, FCGR2A, MEIOC, COL4A2, KCNB2, SLC22A25, DOK6, SERF1A, NARF,
CEMP1, MYO1F, GPR25, COX18, ACSM5, RGS7, SPPL3, MLXIP, TMEM63B, RARS1, LINC00324, PTPRE, ZBTB43, S100P, TGM3, STRIP1, DSG1, COQ6, ADCY9, MRPS21, USF3, KMT2B, GNAO1, PIGV, TPSAB1,
ZNF655, LOC401805, NHLRC1, DLG3, LINC01114, SH3BP5, ECD, QTMAN, ARHGAP27, TANGO2, WNT10A, RPL13P5, LOC441204, TIRAP, SEMA5A, LYST, USP8, CYB5R2, CNR2, MAPRE3, COQ9, LOC644662, DHDH, GPRIN2, FUT8-AS1,
LASP1, MACC1, OR7G2, INF2, SLC22A31, PPP4R4, AARS2, C12orf43, PPIL1, ARK2C, LOC340085, SLC67A2, PRRG1, CTAGE15, TUSC2, PSMD7, PPM1G, RUNX3, AKIRIN1, UBL5, MARK2, KCNJ5, ABAT, NDUFB6, PLK4,
SLC5A6, IL1RAPL1, LOC729973, RNASE6, TRABD, MNX1, TRAF3IP2-AS1, LNPEP, LRP5L, NOXO1, LMNTD2, LOC645937, TEKT4P2, PDE4DIP, ADAMTSL5, ASPHD1, EMC8, KRABD3, CPLX1, STK35, ETFDH, SSBP4, SNX3, BBS1, HS2ST1,
OR6Y1, PRRG2, LINC01556, ACAP1, ARHGAP27P1, NFS1, ST7-OT3, IPO9, MORN3, AFTPH, COX8C, SIK3, KIAA0513, IGHG2, CERS4, NUDT9P1, CFAP410, ZNF835, ZNF335, SLC6A18, KLHL6, CHRNA2, TSPYL6, HMBS, TSPAN1,
KCNIP4, BNIP3L, TMEM132E, TNNI3, ATP5PB, ANKRD20A9P, PLXNA1, TENT2, NDN, SLC39A9, ZNF554, SLC12A8, LAMA1, NCDN, CYP4Z2P, CHRM1, ZC3H11D, GTF2IP1, NACC2, ZMPSTE24, ATIC, OR6K6, TMCC1, UCN, EFHB,
PTBP3, ARHGAP44, PNMA8B, L2HGDH, ZKSCAN4, INTS4, MCTS1, OR6C75, LINC00473, PLN, LOC729652, FUT8, NAPSB, ARHGEF7, SLC29A2, PCP4L1, LOC100126784, PAX7, C20orf96, TOM1L2, NGRN, ARHGAP4, PPP1R16B, HFE, THADA,
LINC01588, PABPC4, ARFGAP1, TDH, GON4L, CGA, AGBL5, LOC442572, CLLU1-AS1, FAM228B, MEP1A, CENPS, TNRC6C, NISCH, SLC25A29, SIRPA, PABIR1, HEXIM1, MT1E, FETUB, OR6K3, CYP11B2, FGD2, EMC1, BRDT,
TMEM92, PCDHGB6, CCDC166, TJAP1, CALCR, BCORL1, STOX2, BRS3, CCDC83, DGKI, TMEM161A, IFNL2, CRCP, LEKR1, KAZN, ZNRF4, PCDHA13, C9orf152, GREM1, RAD9B, GMPPA, PARP8, GPR52, NKX6-1, TARBP2,
CXCL1, CYTH1, HOXD12, MAGEA12, NRXN3, DCTN5, MAK, ADCYAP1R1, USP6, PRSS16, CNTNAP4, CFAP73, POMT1, CLRN2, AKR1C6P, ACOT4, ADAMTS2, KLHDC10, LCN1, TIMM13, GCNT4, HACD3, XPNPEP2, GRB7, LYPD5,
CNTN5, GDF11, HOXA9, TEX264, FGF7P6, IL34, LOC254028, ZNF658, VPREB3, CCN5, OR52N5, ADORA1, LGALS13, NEU4, MAN2A2, TEX46, UGT2A1, GPR88, ZPBP2, TARS3, BLMH, CPLANE2, ECHDC1, USP11, METTL8,
LCK, WNT2B, PHETA2, TULP4, OR10G9, MOV10L1, TMEM91, LPXN, OR52B6, CLIC3, TRHR, RASGRP2, ITIH1, PRSS22, SLC16A11, RAB31, FKTN, RASAL1, FSAF1, SPOCK1, PSME4, GSTM3, LINC01000, ARHGEF9, MIEF1,
COG7, ZC3H6, TSLIG3C, CCDC13, TUBGCP6, PSMA3-AS1, ZNF516, ACOT11, CFAP58, BEX1, WAC-AS1, XPC, UNKL, TRMT9B, XKR6, CCSER1, ARL6IP5, RNF141, SSU72P1, MAML3, SRA1, WDR97, OCIAD2, LOC150776, TTC24,
H3-3A, RDH14, DYRK4, MCU, OR10G4, PGPEP1L, RMND5A, PRR19, SPON2, GLRA3, TCF21, RNF175, DEGS2, TMX2, GLB1L3, NDUFA1, UBE2H, ATG4B, KRTAP10-7, SNHG28, OR51D1, VARS2, DPCD, HLA-DOA, AGAP11,
SMIM11, LOC554206, OR7D2, PPM1K, AMZ2, WDR72, PDCD11, ZCRB1, ANKRD20A13P, SLC9A3, ZFP30, TMEM45B, LINC00668, BMS1, AIRIM, SNAP47, FMC1, OR5AC2, C19orf25, BHLHA15, MORN4, A4GNT, ZC2HC1C, FBXL22, TAF4,
TAS2R1, TNN, KCNAB2, NRTN, NOMO1, CYFIP2, MRM3, PEBP1, TM9SF1, ZSCAN10, LY6G5B, ZNF575, PEX14, ALDOB, PTP4A3, FEM1A, DPYSL5, CEP120, CXorf65, AMY1B, TTTY21, PALM, SPINK5, CLIP1, FBXO9,
NEB, TMEM184A, SRGAP1, FTCDNL1, PAM, CAMK2N1, FYCO1, LGI4, LOC100287525, PRMT6, ZFYVE19, SLC30A3, TPTE2P6, HDAC11, GGA3, ZNF517

Set: lateral tuberal nuclei
Nerve cell nuclei situated ventrally in the intermediate hypothalamic region, mainly in the lateral hypothalamic area. (BRENDA Tissue and Enzyme Source Ontology, BTO_0002481)
